WIPI1 (Homo sapiens): relations recorded in MSigDB transcription factor motif sets

WIPI1 has its expression controlled by CUX1; GABPA; GABPB2; HNF4A; LEF1; MAX; MEF2A; MYB; MYC; MYOD1; SP1; TBP; TEAD1; TEF; VSX1; ZHX2.